Diffuse panbronchiolitis
Homo sapiens, Orphanet rare diseases and associated genes

Diffuse panbronchiolitis is a rare chronic inflammatory obstructive pulmonary disease primarily affecting the respiratory bronchioles throughout both lungs and inducing sinobronchial infection. Onset occurs in the second to fifth decade of life and manifests by chronic cough, exertional dyspnea, and sputum production. Most patients also have chronic paranasal sinusitis

Identifier: ORPHA:171700
Parent terms: is a Rare pulmonary disease

Associated genes (2):
- MUC5B (mucin 5B, oligomeric mucus/gel-forming): major susceptibility factor, (not yet assessed)
- MUCL3 (mucin like 3): major susceptibility factor, (not yet assessed)
